# Microphthalmia syndromic 9

Organism: Homo sapiens
Source: Enrichr library Rare Diseases GeneRIF Gene Lists
Set type: genes associated with a disease
Resource: https://www.ncbi.nlm.nih.gov/gene/about-generif

Genes (9):
- BCOR (BCL6 corepressor)
- FRAS1 (Fraser extracellular matrix complex subunit 1)
- GJB2 (gap junction protein beta 2)
- MFRP (membrane frizzled-related protein)
- MITF (melanocyte inducing transcription factor)
- NAA10 (N-alpha-acetyltransferase 10, NatA catalytic subunit)
- STRA6 (signaling receptor and transporter of retinol STRA6)
- TSPEAR (thrombospondin type laminin G domain and EAR repeats)
- WNT10A (Wnt family member 10A)
